GO term: urea transmembrane transporter activity
Species: Candida dubliniensis CD36
Database: Gene Ontology annotations
Description: Enables the transfer of urea from one side of a membrane to the other. Urea is the water soluble compound H2N-CO-NH2.
Identifier: GO:0015204
Parent terms: is a transmembrane transporter activity
Aspect: molecular function
Evidence codes: IEA electronic annotation

Genes annotated directly: enables, IEA (4):
DUR4, DUR32, DUR7, DUR35
